Organism: Bos taurus
Source: Gene Ontology annotations
Aspect: biological process
Evidence codes: IBA biological aspect of ancestor; IEA electronic annotation; ISS sequence or structural similarity

Genes annotated directly (11):
- ARL8B (ADP ribosylation factor like GTPase 8B): involved in, IEA; ISS
- BLOC1S2 (biogenesis of lysosomal organelles complex 1 subunit 2): involved in, IBA; IEA
- BORCS5 (BLOC-1 related complex subunit 5): involved in, IEA; ISS; IBA
- BORCS6 (BLOC-1 related complex subunit 6): involved in, ISS; IBA
- F1MFJ1: involved in, IBA
- FLCN (folliculin): involved in, ISS; IEA
- KXD1 (KxDL motif containing 1): involved in, ISS; IBA
- LOC101904595 (kxDL motif-containing protein 1-like): involved in, IBA
- PLEKHM2 (pleckstrin homology and RUN domain containing M2): involved in, IBA; IEA
- RNF167 (ring finger protein 167): involved in, IBA; IEA
- TMEM106B (transmembrane protein 106B): involved in, ISS; IBA; IEA

Genes annotated directly: involved in, IEA (15):
KLC2, KIF5B, VPS33A, PLEKHM1, HPS6, PIP4P1, RAB34, TSLIG3A, MAP6, MYH9, TFEB, SNAPIN, HDAC6, NDEL1, SPAG9

Genes annotated directly: involved in, ISS (4):
VPS33B, LAMTOR1, BLOC1S1, DEF8

Further genes annotated to more specific terms (12):
- CHGA (chromogranin A)
- CLNK (cytokine dependent hematopoietic cell linker)
- GNAI1 (G protein subunit alpha i1)
- GNAQ (G protein subunit alpha q)
- GPR15LG (G protein-coupled receptor 15 ligand)
- GRP (gastrin releasing peptide)
- KIT (KIT proto-oncogene, receptor tyrosine kinase)
- NR4A3 (nuclear receptor subfamily 4 group A member 3)
- RAB44 (RAB44, member RAS oncogene family)
- S100A12 (S100 calcium binding protein A12)
- S100A13 (S100 calcium binding protein A13)
- SCN11A (sodium voltage-gated channel alpha subunit 11)

GO term: lysosome localization
Any process in which a lysosome is transported to, and/or maintained in, a specific location.
Identifier: GO:0032418
Synonyms: lysosome localisation
Parent terms: is a vacuolar localization
Child terms with annotated genes: mast cell degranulation (12)
